Dorsal peduncular area, layer 5
Mus musculus (genes given as human orthologs), Harmonizome dataset Allen Brain Atlas Adult Mouse Brain Tissue Gene Expression Profiles

Set type: tissue
Association: gene-tissue associations by differential expression of gene across tissues
Measurement: gene expression by in situ hybridization

High expression (662):
GOLGA4, MATCAP1, CRYGD, NDST3, VCL, C8orf58, ANKRD45, IGSF21, GNPDA2, FCGR2B, ARHGEF39, PCSK5, CCN3, ZFR, BBS1, IL11RA, GINS1, NASP, CBL, AKR1C3, KRT15, CAMP, CXCL12, CTTNBP2NL, DCUN1D3,
BMP2, ZBTB33, UBN1, TMEM69, CCDC185, INTS15, PTGS1, CS, ENTPD8, VPS35, CDH13, BMP3, ZNF839, MMP7, VPS29, BTRC, DKK4, GUCY1B1, GJB4, GAL3ST2, ARPC3, LRCH4, LIPT1, SLC30A10, FBXO48,
UNC93A, ORMDL1, IMP4, TEDC1, TTC38, UBE2K, SIRPB1, NIPAL3, TMEM200A, GTF2H3, HSPA4, PROM1, TBX2, ELP5, SYN2, PDGFC, STYXL2, OR10W1, RTN3, NAGS, PEX26, SERPINA12, GPR65, NDUFC2, SH2D6,
LYZL1, SIX5, A3GALT2, FAM3C, CTH, CRYL1, MBTPS2, FIGLA, SLCO1A2, CNTN1, NCKAP1, PCNX2, ABHD12, S100G, RBIS, STC2, COX15, NCAPG2, USP51, AQP8, MED11, RAPSN, RPL7L1, RNF183, TYSND1,
ZNF14, COG3, PIWIL2, CLDN19, MTMR6, BCORL1, CORT, TNN, KIAA1217, SLA, GALNT14, TMEM175, CLEC4A, PRSS12, DDOST, RIMS4, TMEM87A, CEP68, RPS19BP1, WDR47, ROGDI, TAS2R13, OXTR, ARL14, POLR1H,
TMEM63C, STXBP2, BAK1, ISG20L2, TCAF1, NFIB, SOX5, BTG4, SYP, TMEM121, SLC45A2, NIPSNAP2, NDNF, MMP21, DNAH14, COX19, ATP6V0C, NARS2, TSLP, ACBD4, CXADR, LTO1, KCNIP3, SLC60A1, STMN1,
THRA, TRMT10C, GRK3, GPRC5A, SCAMP5, ZBED5, GATC, YPEL1, USF1, GOLM2, AMBP, EMC2, TOR2A, RAB44, ME3, TMPRSS12, SETDB1, IL1R2, TMEM240, WDR37, CLEC1A, DMXL2, MED9, USP37, OR2AG1,
CASP16P, SLC15A4, TP53INP1, IFIT1, PHF13, OR8I2, FOXRED2, CDKL3, GADD45G, NACC1, MAN2B1, CDH16, MESP1, MRM2, ZNF729, GPR176, SLC3A2, UBQLN3, NLRP3, PCNA, CST6, PGGHG, DENND4A, SRSF9, JADE2,
NUDT16, ABI1, TEX22, CNRIP1, RNASEL, ITGBL1, OR1Q1, AZIN1, PPIL1, PLEKHA2, DDX10, ALOX12, ERI1, RAB22A, TMEM40, ATRIP, CTC1, B3GAT1, HAO2, IPO11, PTPN1, MCTP1, RAB39B, PEMT, PNMA2,
SSTR4, NXPE4, HSBP1, SLC6A7, FOXJ2, NLGN1, PGAM5, HOXC9, CLHC1, CACNG8, KLHL27, SYT5, SNCA, DEDD, WASF3, NUP210L, PPFIBP1, GDPD4, KCNK9, PTP4A3, AP3M2, LACC1, MAP2K2, C1QTNF3, TFPI2,
DDR2, FAM227B, B3GALT2, TCP1, KPNA2, MED13L, NAGK, C9orf43, HES1, MAN1C1, HIVEP1, COX7A1, ADAMTS13, PTPN21, TCEANC, L3HYPDH, WDR25, MYOT, SH3RF1, SF3B1, SRARP, ETFBKMT, ADGRL1, CPSF4L, SLC26A3,
CENPE, DAPP1, BRF2, TOMM40, CCND2, GABRR1, CHL1, TBC1D19, FAM234B, CALHM4, RAD50, ATP2B3, CSGALNACT1, VAMP2, C17orf58, AP1M2, SEPHS1, TAFA2, PIERCE1, MAS1, CSNK2A1, PDE1A, WDCP, RGS11, COPZ1,
TMEM245, CCL5, KCND1, PTPRS, SLC25A16, KCNG1, CHN1, WNT3, ARHGAP25, SOX11, ASB12, TCF3, GRIA3, PRDM4, MORN4, MLLT11, ST6GAL2, ARPC1A, GBGT1, C11orf91, TOP2A, IPO5, EVI5, LDLRAD4, NAA40,
DENND1A, CCNJ, RPP40, RAP2A, EVC, NFYA, GNG12, FRY, CENPO, KCNB2, DHRS9, HERC4, SCN2A, GAREM1, UCHL3, CHSY3, MKRN3, CNTNAP4, OR7C1, MTIF3, ISM1, SHISA5, DIO3, SPACA1, AFG2A,
GP1BA, NEDD1, CNTROB, AIPL1, KNOP1, LGALS12, KLHL21, IGSF1, TMEM126A, SLC25A29, GPBP1L1, YWHAB, LARGE2, CAMK1, BRME1, CD274, TULP3, EPHA7, MED10, GUCY2D, CHMP6, CIMAP1C, METAP1, NUDT22, CRK,
LOC102288414, CDH10, SLC9B1, SEMA4B, AGBL3, PCDHB5, DECR1, ATP6V0D1, XPC, DICER1, EPHX2, CYB561D1, PSME4, WNT7B, CCDC122, DDB2, FBXW9, GNAI1, BAIAP2L2, TNR, CDIPT, ETS2, C2orf81, ARMC8, CDH17,
KIF20A, SNTA1, GUF1, SYDE2, LAPTM4B, LDHA, SLC67A2, SP8, DXO, TRAK2, RAB26, LDLRAD3, VPS26B, EPOR, SH2D5, OR1B1, PPT1, DRAXIN, SFT2D1, ATP5MK, HNRNPAB, INTS10, HOXA6, PPARA, CADPS2,
PAK1IP1, SMPD1, TARBP2, RBP4, LMOD3, SLC25A21, SUB1, LOC646862, FOXI1, NUP188, SNW1, ASXL3, COPS7A, COL12A1, PNLIPRP1, KYAT1, CCN2, METTL1, PSMA8, DSCAML1, PIANP, SDK2, HSPA1L, GRB2, GBP3,
BCL2A1, RAI14, FBLN2, BHLHE23, ZNF319, SEC61B, LYAR, SYT17, TBC1D14, FAM117B, RASL12, ASB7, NEDD9, PKP4, FBXW4, LTBP1, CPA6, GPATCH1, NEIL2, PPP1R35, MPDZ, ASB10, TLE4, PPP3R1, FOSL2,
GRAMD2A, PRDM1, MOXD1, TMOD1, PIGB, ADRB1, TECPR2, TCF15, MATN2, GLRA2, NDUFB9, NMRAL1, TNNC1, HOXB4, SLC2A8, BMP2K, APBB3, TM4SF20, CDKN3, FUBP3, MRGPRD, SEC61A2, TET2, C14orf180, CXXC1,
FBXL19, PSMD8, NYAP1, YDJC, PHRF1, UBA7, BRK1, SQOR, KLHL34, JPT1, ATP6V0B, SPHK2, SLC25A14, KCNG2, SRD5A2, LEP, LINS1, CARNMT1, TUB, ORMDL2, CHRD, SOCS3, ITPKC, FCN1, KLHDC3,
GMPR, PRR15L, SERPINI1, HELT, CHD9, CCNY, SPEM2, ABI2, CRKL, NAT10, SMURF2, KBTBD7, MBIP, ASF1B, GTPBP2, CABIN1, SLC35F4, ARID3B, RBM45, OR1L8, ARFIP2, OR14J1, ACOT1, SCOC, GDF15,
RUMY1, MTFP1, VHL, SLF1, CCNC, SUPT6H, XKR4, PTX3, METTL9, ZMYND19, ACOT4, JAZF1, MRPL40, NSUN3, NME1, UBQLN4, CEP89, ZNF786, EHMT1, ARF3, CREBBP, CHST7, HMOX1, CNIH4, TYW3,
GPR35, ATP5PD, FBXW7, ELP4, TDRD6, NEK7, LACTB2, RALA, METTL8, KRT84, SERTM1, SYNGAP1, MISO1, CSMD1, NHP2, HS3ST2, RIOX1, SAG, AAMP, MARS2, C5orf34, SLC23A3, FBXL18, PPP1R3B, OPCML,
NEURL1B, ZDHHC9, CACNA1E, SGTB, PAPSS1, NTPCR, DNTT, HIVEP3, KIFAP3, DPYS, GALC, MEFV, MORN1, LANCL2, SLC25A44, CHAC2, C4orf17, MMP16, E2F5, GDA, C5orf63, ARF1, PRRT3, SLC35F5, MYO15A,
AIMP1, TBK1, FOXM1, PRKCE, RUNX2, CTBP2, TRIM6, UXS1, C1orf162, PDAP1, GPR161, CCNYL1, ATL1, LRIT1, CEP112, GNB3, COQ10B, DPP4, NAPG, TAAR6, PPM1E, OR52B2, CDCA2, TMEM131L, CLOCK,
CDKN2A, ACOT12, RHOH, SPAG16, PLK2, RNF186, TFF3, CDK5RAP1, ADAM12, ADGRB1, SERAC1, MGAT4B

Low expression (647):
MORN2, NXN, SPG7, PRKD1, ACTL9, GGT1, SLC39A8, SYT8, HES6, FZD9, SCN9A, RECQL4, C19orf18, TNNI2, GCK, CTSC, PLEKHA8, PI15, KRT16, FMN1, MOS, NXT2, CITED1, ZNF566, LOC100129924,
NCR1, TIMM17B, SOX21, SLC41A2, MLXIPL, ZNF358, EFCAB9, GPLD1, EPHX3, NFKBIB, ARRDC2, EPHB4, AFP, ADAP2, CCDC68, ACE, SEPTIN6, FBN2, CDKN2AIP, SLCO4A1, IL12RB1, GFRA4, BIRC7, HELB, FGF1,
ADGRG3, GRHPR, CABLES1, CD46, FBXO40, RSPO4, EPHA1, TTC34, SDR9C7, CRYBG1, DPY19L2, STARD9, MPZ, IGFALS, PLA2G10, SLC22A8, LIPK, SLC6A9, PALM2AKAP2, HPS6, NUMA1, LAX1, AEBP1, GBP4, LSM6,
ADPGK, ARHGAP9, MARCHF8, SLC25A45, MBLAC2, CER1, NINL, FBN1, MS4A5, DACH1, PRR15, GBP7, SHOC1, COL22A1, EPO, ZFP37, ANKRD33, FNTB, USH1C, CLPSL2, SSTR5, PRSS36, ATP1B2, SDSL, MCC,
COX6B2, NR1I2, ARHGEF19, OR52D1, RBPMS2, SLC4A2, CDYL, WDR64, CCDC54, SCX, HTRA2, INTS9, OPLAH, TKFC, SLC3A1, LRRC32, OTUD7B, GUCA2A, PLPP2, RUNDC3B, APAF1, AOAH, TMEM258, WNT1, SLC16A4,
DNAJC21, GNAT3, JADE1, CFAP251, PHPT1, IQUB, TCEAL9, LIPI, DDIAS, C2CD3, PGCKA1, TSSK3, RBM47, STAT1, GCNT3, PDCD1LG2, DOCK11, UBE2D2, UGT2A2, GPR157, IP6K3, PTS, ALDOC, TMEM154, PHLDB1,
UBE2I, SIGMAR1, MPHOSPH6, UCP3, HDDC3, NLRP5, DCPH1, DAZ2, PTGIR, BMP6, EDN3, TSHZ1, TMEM126B, SPEF2, UBAC1, CD28, CDKN2D, KRT8, IZUMO3, PLTP, SCGN, LAMP1, ADGRE1, CFAP276, AMPD2,
LRRC75B, CCDC8, RRAS, GFI1B, IL33, MED31, PRLR, HOXD9, PPARG, HEMK1, GREB1, PTPRCAP, POMC, KRT31, SLC16A6, RNASE6, FOXR2, MANSC4, RABEP2, IL12RB2, PRELP, PNPLA7, CROT, ZNHIT6, NRG3,
CCKAR, C3, UGP2, SNRNP25, SLC34A2, ELOVL1, TRIM29, SASH1, ACER2, MTUS1, STAP2, RHOD, TRIM28, HES7, TSC22D1, RHOG, CSRP3, YWHAZ, RAD51, TRAM1L1, PPOX, OLIG2, CLCN6, NUDT5, AIRE,
KPRP, AGMAT, GADD45A, CBLN1, SRP19, CLGN, BDKRB1, AP5Z1, AS3MT, PLA2R1, KIZ, CAD, HSPB8, CDH22, UBL4B, SFXN4, HMG20B, MID1IP1, POLL, ZNF606, ANGPTL1, CAVIN1, EMILIN2, TNRC6A, NUDT12,
BHLHA9, PIM3, RHBDF2, CIAO3, KICS2, POP7, PNPLA3, MTSS1, GEMIN7, CHRAC1, IGFBP2, TAF13, FBXO2, LCAT, MRGPRF, SLAIN1, MCF2, ITIH2, SLC19A1, CDX4, PGF, FAN1, ALS2CL, PLA2G4B, NFX1,
SDR42E1, RCAN3, CHDH, NID2, MACROD1, ST8SIA6, RHOC, TMC8, PARVA, RSRC1, GRIK4, DBX1, RAD21, ASPH, STMN4, GLDN, DDO, IL6ST, RGS10, GPR150, CATSPER1, PRAM1, MRPS11, MME, DGCR2,
PPP1R14D, SLC5A6, GUCA1B, FAM181B, FSD2, C1R, DLX5, GSTA3, SMG9, GTF2A1L, MYO7A, NPEPL1, MCRIP2, KIF13B, SERPINH1, ESPNL, ADAMTSL4, ALKBH2, PIGT, NFKBIE, FAM89B, ATP1A4, TIMP4, NUPR2, CCDC63,
LRG1, CYTL1, ALKBH5, CCT8L2, TMX4, TSFM, ANGPT2, IDO1, NPBWR1, CBR1, LPO, GAS1, TTLL7, A4GNT, ATP4A, LHX9, DDX60, MTUS2, FANCD2OS, RILP, TFB1M, LAMB2, CCDC22, GNAS, EXOSC3,
SLC2A5, CD83, SH2B2, PLAC1, AWAT2, ANKRD65, C1orf198, IL1R1, PRR32, PIGZ, GCGR, VARS2, EPPK1, FRRS1, IGFBP7, PLCZ1, DHRS3, IL9R, SAMD15, PHLDA1, OCA2, CD81, CYSLTR1, C5orf52, KCNJ10,
GPX6, LRWD1, TSC22D4, EPGN, TSGA10IP, MAP3K6, ADGB, PLK1, TMEM267, SH3BP1, IL2RA, MED12, FN1, BCAM, ADAMTS14, MEOX1, CLK3, HSPB7, IRAK1, HOXA5, CFAP74, OTX2, NR1I3, MEAF6, CHODL,
GML, TGM6, PLCE1, REEP4, DPF2, CRYBB1, SPTA1, WFDC1, AK3, ECI1, AIFM1, PPCS, SCN11A, CMTM3, EMB, TEAD1, TERF2IP, ABCC1, OSBPL7, COMMD5, MBNL3, STOML2, CEP162, ELOVL5, DNAJC3,
TRAF2, CCDC13, FBRS, ASGR1, IRF9, TRMO, CFAP57, CCDC137, ITGB4, OLIG3, SAXO6, CFL2, C16orf90, RBM15B, EFEMP1, RNASE2, HNF1B, MIX23, NPL, PGBDF, CSRP2, KATNA1, CYP1A2, GPR62, RASSF8,
TMEM71, PELO, FGB, SAMD10, PDZK1IP1, TMEM207, PHF12, HK3, POLE3, CPXCR1, THBD, ITGAE, DCDC2, ACSBG1, KCTD5, KBTBD11, COX16, LAMA1, FCRL1, C2CD4A, BMP15, HR, IFT122, ALDH1A2, ADCY10,
SHCBP1L, PTGDS, SLC25A20, HMGCLL1, EIF2B1, VAMP8, FXN, SYVN1, CD40, YIPF6, CCDC39, ARHGAP22, ORC3, ABAT, ATP7A, G6PC2, RCBTB1, HPN, STAT4, MAP7D3, MTRR, EEF2KMT, MYO6, G3BP1, FSHR,
RBP1, DTX3L, SLC43A1, PLEKHA4, UTP6, TRIP4, SYNDIG1, PRR5L, CWC22, FSTL3, CATSPER2, RBMS3, SNX9, TMEM150B, TIE1, IFNG, YWHAQ, ERBB2, TEN1, CYREN, BTD, ADAD1, CFAP206, TXLNG, GPR63,
KIFC1, PRICKLE3, GRAP2, DMC1, TIPARP, DENND6A, PDCD2, ATP1B3, MRPL47, CCL19, PAF1, GCA, DLX3, CCR8, AGTR1, BLMH, COL11A1, ANKRD55, PLSCR3, TEDC2, PIEZO2, RTP4, PGAP6, CRYGN, KLB,
LRSAM1, PPP4R1, HIRIP3, TMEM184C, LAPTM4A, DUS1L, TAS1R1, KANK2, TRAPPC3, AEN, EPHA8, SCEL, AP1S2, IKZF2, ARMC7, ZCWPW1, DEPTOR, C18orf54, HABP4, NKAPL, GAL3ST4, EPHX1, JSRP1, IFNAR1, EML4,
ANK1, POR, RNASEH2C, EFEMP2, IKBKB, HMX3, SLC31A1, SEC16A, KMT5C, MLEC, ARHGAP24, MMP8, UBN2, SPIDR, HCRTR1, TAT, C11orf97, LYRM1, ZBTB7C, KXD1, HSPB6, WASHC4, CYP2F1, FAF1, CUBN,
HDC, KRT34, LETMD1, CLEC6A, TRMT2B, CIITA, VILL, BPHL, ZDHHC20, SLC41A3, SLC12A8, ABHD11, ADIPOR2, RNF170, PFAS, RAF1, GLUL, OLFML1, PRSS42P, ERI2, ATP6V1B1, CD8B, GCKR, RASSF2, NEXN,
ANO9, NOP53, UBE2R2, TEKT4, SLC52A2, PGLYRP1, TMEM234, PTPN22, ITPKB, RORA, DES, NOTCH3, CLTRN, MSC, PCDHB16, DSN1, DRC9, KRT27, FNBP1, RXFP4, RIPPLY2, KIF22
